Organism: Homo sapiens
Source: ChEA3 tissue library, upper GI
Content: genes co-expressed with the factor in samples of this tissue

Co-expressed genes (300):
NKX2-8, BNC1, EMBP1, SLC7A1, COL17A1, MYBBP1A, SACK1H, RP11-262H14.5, NECTIN1, KRT5, WNT3A, TP63, EMX1, ARTN, FERMT1, PAX7, SCD, CELSR1, SERPINB5, CAPN1, PKP1, ARF3, KRT74, IRAK1, OR7C2,
CELSR2, PADI3, ATP1A1, BTBD16, WNT7B, RP5-961K14.1, GJA3, RP11-146E13.5, SSTR5, ITGA6, ITGB4, DUSP5P1, CDH3, TEX19, AJUBA, TNS4, VDR, ADORA2B, OTX1, TSSK6, RP11-989E6.13, CDC25B, ANXA8, GEMIN8P4, VAX2,
SUMF2, RP11-5P18.10, FGFBP1, EGFR, ALG1L6P, NACC1, SLC9A3P2, RPL7A, NEK2P4, KCNJ5-AS1, FASN, SLC1A5, HOXD11, HMX1, PDLIM1, KLK6, ABHD17AP4, AHCY, TIGD3, KLRG2, SLC25A5P5, SLC7A5, SH2D5, ULBP3, SNX12,
SPMAP2, H2BW1, HOXD12, NUP210, GRHL2, RCC2, USP18, PSAT1, FOXM1, KRT9, RXRA, LAMA5, ALX4, LHX3, FAM201B, FAM53A, UGT1A3, MTSS2, POLR2A, XRCC6P2, RANGAP1, YWHAZP2, ARHGAP23, GTF2IP5, TLX1,
PKM, HNRNPA3P10, AC005336.4, SETP14, CCDC71, DEFB126, RPS6KA4, JUP, CD109, SAPCD2, ST13P4, LTBR, ARHGEF4, ENTPD7, KLK8, RP3-323B6.1, FZD6, EIF3B, CTC-308K20.3, VN1R20P, TKT, HS3ST3A1, AL021546.6, MTX1LP, WNT10A,
C1QL4, EIF5A, HOXD13, RP11-603B24.2, SLC7A8, G6PD, MICALL1, HNRNPA3P12, MMP14, NUP188, HOXC10, TRIB3, PKP3, ESRP1, LMNA, RP11-676M6.1, PLS3, PABPC1, PACSIN3, NDC1, LMNB1, RPL7AP58, TBC1D2, ADGRG1, TAS2R38,
POTEF, PRRC2B, POLD2P1, CS, YBX1, PAK6, RHOD, HELZ2, EN1, ESPL1, AC018641.7, PRPS1P2, KCNH4, ATP2A2, SCDP1, EIF4G1, NDOR1, SMG5, GPC1, CCT5, EIF5AP4, CCDC187, ST6GALNAC2, RPL8, PXN,
LGALS3BP, IQCJ-SCHIP1, YWHAZP4, RP11-598P20.3, YBX1P2, HOXC13, RAI1, RANP1, RP11-540B6.2, ZNF784, SAR1AP1, B4GALT2, RP11-216L13.17, SSU72L5, PLK1, SLC3A2, PCNPP1, CTD-2033A16.2, YWHAG, SSU72L2, HNRNPA1P26, GARS1, SLC25A5, RP11-434D2.11, ANKRD63,
ACACA, TFDP1, PCNA, ESPNL, CENPB, HNRNPA1P59, PRNP, RP11-61N20.3, MYOF, SLC16A1, RP11-216L13.21, ANXA2P1, TMED10P2, HTR6, HMGA1, ALOXE3, ACTL8, RPSAP76, RP11-493L12.6, TMEM250, YWHAZ, PSPHP1, ALPG, MYBL2, WARS1,
TSSK5P, FIBCD1, JAG1, B4GALT5, PPIAP9, TARS1, SNRPFP1, UGT1A2P, STK35, RP11-274B21.4, GJB3, ZNF572, P2RY2, KRT8P14, AC090945.1, CD44, CRYBB2, AARS1, EEF1A1P16, DHTKD1, FBXW11P1, DHCR24, XRCC6P5, MCM4, F8A3,
HSPE1-MOB4, PKDREJ, CNOT1, RP4-641G12.4, OAS3, IRX2-DT, DCAF13P1, CCT6A, XPOT, TTLL12, UGT1A6, HSPE1P3, NUTM2F, RP11-500M8.7, RPL9P29, FAT2, RP11-244F12.1, EPHA2, PSME2P2, HDGF, PSPH, HMGA1P8, TPD52L2, RP11-565P22.6, EYA2,
IFNL1, SOX15, MARS1, GAPDHP58, ASS1, GLUD1, SRP9P1, KLK14, UBQLN4P1, GAPDHP38, VSX2, RP11-458F8.1, CTB-52I2.4, RP11-177C12.1, INHA, TVP23C-CDRT4, HNRNPA1P8, HOXC9, ISG15, KLK9, SLC25A6P5, AC078899.1, HASPIN, ST13P3, RP11-343C2.11

Transcription factor: FOXE1 (forkhead box E1)
